Organism: Homo sapiens
Source: Enrichr library PheWeb 2019
Set type: genes mapped to variants associated with a trait
Resource: http://pheweb.sph.umich.edu/

Genes (31):
ZFR FAM133B TWSG1 CLRN3 PHACTR3 ERVW-1 GRIA2 RP11-62N21.1 SYT1 JDP2 TRIM61 ZNF749 RP1-102H19.8 SEMA6C RBMS3 GPD1L PLSCR4 IGSF21 GOLIM4 AC004076.7 TENM3 MAT2B TMEM71 NXPH2 PIAS2
BCAT1 BAZ2A MACROH2A2 ENSG00000185960 ORC3 FMO4

Gene set: Renal failure
